# venous insufficiency

Organism: Mus musculus
Source: Alliance of Genome Resources disease annotations
Evidence codes: IEA electronic annotation

A vein disease that is characterized by impaired flow of blood through the veins.

Associated genes (2):
- Icam1 (intercellular adhesion molecule 1): marker via orthology, IEA based on ICAM1 (Hsa)
- Gstt1 (glutathione S-transferase, theta 1): implicated via orthology, IEA based on GSTT1 (Hsa)

Further genes annotated to more specific terms (2):
Cat Pecam1

Identifier: DOID:10128
Synonyms: peripheral venous insufficiency; Venous Insufficiencies
Parent terms: is a vein disease
Child terms with annotated genes: chronic venous insufficiency (2)
